Gene set: oral epithelium
Species: Homo sapiens
Database: Enrichr library Tissue Protein Expression from ProteomicsDB
Set type: proteins with high abundance in a cell line or tissue by mass spectrometry
Resource: https://www.proteomicsdb.org/

Genes (301):
SIRPG, TRIM68, GALNT12, C9orf78, ASF1A, HFE, SLC17A5, CD101, FTSJ3, WDR35, PTS, GMEB1, SLC39A9, CENPI, IL36A, GSDMA, CD163L1, TRANK1, TBC1D10C, GAL3ST2, PROK2, SERPINB2, RAB7B, PI4K2B, NAV1,
LHFPL6, SSTR2, GOLM2, RGS19, ZNF841, ZBTB40, GPR141, TMPRSS11D, IDO1, TMEM163, TIPE2, GNGT2, KLK8, PROX1, ANKRD2, PPP1R16B, DPP10, C2orf76, GLMN, PHTF1, CD8A, COX19, KDELR3, KLK13, ITGAE,
IFT88, ADARB1, MX2, KCNJ3, NYAP2, HLA-DMA, KRT15, PAIP2, SGCA, CD3D, CXCL10, PAK6, ATP2B3, LEKR1, NFKBIB, GZMA, CARD17P, ODF2L, PPP4R4, CARD18, IL36RN, PKIA, CLCA2, ZNF587B, OGFOD2,
ZNF696, BRWD1, NPC1L1, SDCCAG8, LAT, MS4A1, MDH1B, IGDCC4, LEPR, SLC1A4, COX7B, KLK6, TMEM222, FCRL5, SBNO2, WNT10B, TXNL4A, LMBRD1, CGREF1, IGHE, TNNC1, ZNF394, YIPF2, BRCA1, SIDT2,
CCNQ, RNF141, FCGR2A, SPECC1, ZNF546, RAB11FIP1, SLC9A6, SH2D1A, ITGB7, PPP4R3C, CD3E, MBD5, ALKBH7, ARFRP1, CD300A, SLC35A3, FRRS1, PI3, NECTIN4, SELENOI, FBXW12, LPGAT1, CD48, CHCHD5, JPT1,
ASPRV1, CAPNS2, CD6, UBR7, UBTD2, CCHCR1, TMEM87A, KLK12, SELPLG, CFAP206, IVL, CLMN, PARP10, C1orf210, GLYATL2, TRAC, CCIN, CMTM3, DEFB1, C4orf33, LRRK1, WIPF1, PGGHG, TEX15, PIPOX,
F3, KRTDAP, BRCA2, XYLT2, SEMA4A, OLFM2, SAXO6, SPRR2A, TAF1B, TMTC1, PHLDB2, SFRP2, CCNL1, TFF1, PFN3, PCGF5, SLC35A1, CHSY1, PTPN7, TNKS, FMN1, GVINP1, FUT3, ZDBF2, FMO1,
MYH7B, WDR41, ANKRD53, MTRR, LRRC25, NGFR, C5orf22, KCNH1, RAP1B, SLC35A2, ADAM15, DMKN, PRAG1, PLA2G4D, TSPAN13, MYO5C, S100A7A, HAUS5, JAG1, MPZL2, ANKRD6, DOK5, EML6, UNC13B, SUSD5,
HAS1, TBC1D10B, SLC2A13, CLEC5A, GRIK3, UBE2F, MBD4, RAMAC, SASH3, FAIM, KIAA1143, SLC7A5, PRKCG, CD40, INMT, ZNF444, SPRR2D, ARHGAP9, MCL1, CTTNBP2, COPZ2, GPR107, SATB1, SMPX, CERKL,
LYPD3, TSR2, RBM28, SBSN, DGAT1, SFT2D3, SPINK5, PTPRZ1, MGA, PDPN, KLK10, MBP, FUT6, PLXDC1, CD5, FAABTP, TMEM165, CSMD1, SLC60A1, SPINK7, AP4B1, DAPL1, LRRC14, SPAG7, DCAF1,
CORO6, SLC7A1, OFD1, NTRK2, KLK7, DNAI7, CCDC27, DNASE1L3, HLA-E, MAST4, IL36G, SMTNL1, SLC31A1, ZDHHC20, GCAT, TMEM141, CD2, MED18, SH3BGR, KIAA1210, CIMAP1B, SLC26A2, SPMIP8, LVRN, ABCC2,
MSMO1, GBP5, FUT2, ELAPOR2, SNX19, PSMG4, GPR39, HLA-DMB, CD1C, SUGP2, CCDC60, C11orf96, ANO4, DNTTIP2, DCP1A, LRTM3, CAMK2N1, ABCA12, INTS6L, ENDOU, TMEM167B, ROBO2, CD180, CHST6, PRSS27,
C2orf72
